Gene list: digestive system
Species: Drosophila melanogaster
Database: FlyEnrichr library Anatomy GeneRIF Predicted zscore
Set type: genes predicted for the term from their co-expression with genes already linked to it

Genes (12):
- ed (echinoid)
- dally (division abnormally delayed)
- Cirl (Calcium-independent receptor for alpha-latrotoxin)
- ci (cubitus interruptus)
- kug (kugelei)
- goe (gone early)
- pk (prickle)
- shg (shotgun)
- zip (zipper)
- gukh (GUK-holder)
- Egfr (Epidermal growth factor receptor)
- Inx2 (Innexin 2)
